# adult mushroom body

Organism: Drosophila melanogaster
Source: Alliance of Genome Resources curated wild-type expression

Bilaterally paired neuropil structure situated postero-dorsally in the protocerebrum that functions in olfactory associative learning and memory. The mushroom body is divided into: the calyx, which is closest to the cell body rind and receives sensory interneuron afferents; the pedunculus, which is a thick axon bundle extending from the calyx to the base of the lobes; and the mushroom body lobe system, which consists of a vertical branch composed of two intertwined lobes (alpha and alpha') and a medial branch consisting of three parallel lobes (beta, beta' and gamma) (Crittenden et al., 1998; Ito et al., 2014).

Genes expressed here (157):
- amn: (adult stage, in situ reporter) PMID:22323813
- Octbeta2R: (adult stage, in situ reporter) PMID:25743690
- Met: (adult stage, in situ reporter) PMID:28522854
- SerT: (adult stage, immunohistochemistry) PMID:21314480
- cer (crammer): (adult stage, in situ reporter) PMID:22323813
- PKD: (adult stage, in situ reporter) PMID:29473541
- Pkc53E: (adult stage, in situ reporter) PMID:29473541
- Dh31: (adult stage, in situ reporter); (adult stage, in situ reporter) PMID:25455031
- nmo: (adult stage, in situ reporter) PMID:29473541
- wnd: (adult stage, in situ reporter) PMID:29473541
- dlg1: (adult stage, in situ reporter); (adult stage, immunohistochemistry) PMID:18171947; 2 more
- Rab3 (Rab3): (adult stage, in situ reporter) PMID:22844416; (adult stage, in situ reporter) PMID:22000105
- Pka-R2: (adult stage, in situ reporter)
- gish: (adult stage, in situ reporter); (adult stage, immunohistochemistry) PMID:20826312
- fwe: (adult stage, in situ reporter)
- sca (scabrous): (adult stage, in situ reporter) PMID:34908527
- Rtnl1: (adult stage, in situ reporter)
- bol (boule): (adult stage, in situ reporter)
- Rab23: (adult stage, in situ reporter) PMID:22844416
- zip: (adult stage, in situ reporter) PMID:29565247
- trio: (adult stage, immunohistochemistry) PMID:24055154
- spoon: (adult stage, immunohistochemistry) PMID:17690248
- bun: (adult stage, in situ reporter)
- lncRNA:let7C: (adult stage, in situ reporter) PMID:22814608
- Cyp6a17: (adult stage, in situ reporter) PMID:22216356
- Arf6: (adult stage, in situ reporter) PMID:23223291
- IA-2: (adult stage, in situ reporter)
- Lk: (adult stage, immunohistochemistry) PMID:19941006; (adult stage, in situ reporter) PMID:19941006
- CG2003: (adult stage, in situ reporter)
- Vmat: (adult stage, in situ reporter)
- Frmd5: (adult stage, in situ reporter) PMID:36206744
- TyrRII: (adult stage, in situ reporter) PMID:25743690
- ey: (adult stage, in situ reporter) PMID:22323813; (pharate adult stage P9, immunohistochemistry) PMID:27455861; 5 more
- Rab18: (adult stage, in situ reporter) PMID:22844416
- Phm (Peptidylglycine-alpha-hydroxylating monooxygenase): (adult stage, in situ reporter) PMID:17967878
- Rab2: (adult stage, in situ reporter) PMID:22844416; (adult stage, in situ reporter) PMID:22000105
- Fas2: (adult stage, immunohistochemistry) PMID:24055154; (adult stage, in situ reporter)
- hzg: (adult stage, in situ reporter)
- alrm: (adult stage, in situ reporter) PMID:19369546
- Oamb: (adult stage, in situ reporter) PMID:25743690
- insc: (pharate adult stage P9, in situ reporter) PMID:27455861
- Ca-alpha1T: (adult stage, in situ reporter) PMID:26647714
- bsk: (adult stage, immunohistochemistry) PMID:20035736
- Rab6 (Rab6): (adult stage, in situ reporter) PMID:22000105; (adult stage, in situ reporter) PMID:22844416
- dnc: (adult stage, in situ reporter); (adult stage, in situ reporter) PMID:31488613
- sgg: (adult stage, in situ reporter)
- Rab1: (adult stage, in situ reporter) PMID:22844416; (adult stage, in situ reporter) PMID:22000105
- grp: (adult stage, in situ reporter) PMID:29473541
- Sema1a: (adult stage, in situ reporter)
- Rab26: (adult stage, in situ reporter) PMID:22844416
- SIFaR (SIFamide receptor): (adult stage, in situ reporter) PMID:29565247
- Tmc: (adult stage, in situ reporter) PMID:27478019
- Mef2: (adult stage, in situ reporter) PMID:21248128; (adult stage, in situ reporter) PMID:31337675; 2 more
- PsGEF: (adult stage, in situ reporter) PMID:19422675
- pain: (adult stage, in situ reporter) PMID:17081265; (adult stage, in situ reporter) PMID:23247253
- sNPF: (adult stage, in situ reporter); (adult stage, in situ reporter) PMID:18803813
- mim (missing-in-metastasis): (adult stage, in situ reporter) PMID:36067766
- beat-Vc (beaten path Vc): (adult stage, in situ reporter)
- pros: (adult stage, in situ reporter) PMID:9592110
- qvr: (adult stage, immunohistochemistry) PMID:20010822; (adult stage, in situ reporter) PMID:20010822
- vimar: (adult stage, in situ reporter)
- Rac1: (adult stage, immunohistochemistry) PMID:20178749
- CaMKII: (adult stage, in situ reporter) PMID:22323813
- drk (downstream of receptor kinase): (adult stage, in situ reporter)
- Dyrk2: (adult stage, in situ reporter) PMID:29473541
- mtgo: (adult stage, in situ reporter)
- dlp: (adult stage, in situ reporter)
- Rdl: (adult stage, immunohistochemistry) PMID:18093529; (adult stage, in situ reporter) PMID:25732830
- Abl: (adult stage, in situ reporter) PMID:29473541
- CCHa1-R (CCHamide-1 receptor): (adult stage, in situ reporter) PMID:30246807
- Drl-2: (adult stage, in situ reporter) PMID:29473541
- inc (insomniac): (adult stage, in situ reporter) PMID:23055946
- brp: (adult stage, immunohistochemistry) PMID:20176924
- RabX1: (adult stage, in situ reporter) PMID:22844416
- Cngl: (adult stage, immunohistochemistry) PMID:10886412
- dome: (adult stage, RNA in situ) PMID:21518857
- Pax: (adult stage, in situ reporter)
- Sh: (adult stage, immunohistochemistry) PMID:20010822; (adult stage, immunohistochemistry) PMID:12354297
- tank: (adult stage, in situ reporter) PMID:23658154
- arm: (adult stage, immunohistochemistry) PMID:24035392
- Rx (Retinal Homeobox): (pharate adult stage P9, immunohistochemistry) PMID:27455861
- Rab10: (adult stage, in situ reporter) PMID:22844416
- Swip-1: (adult stage, in situ reporter)
- Dh44: (adult stage, in situ reporter)
- hop: (adult stage, RNA in situ) PMID:21518857
- spi: (third instar larval stage, in situ reporter) PMID:23512935
- Rab14: (adult stage, in situ reporter) PMID:22000105; (adult stage, in situ reporter) PMID:22844416
- cry: (adult stage, in situ reporter) PMID:22323813
- Rab8: (adult stage, in situ reporter) PMID:22000105; (adult stage, in situ reporter) PMID:22844416
- dysc: (adult stage, in situ reporter) PMID:22532808; (adult stage, immunohistochemistry) PMID:22532808
- Tab2: (adult stage, in situ reporter) PMID:19054505; (adult stage, in situ reporter) PMID:19228950
- orb2 (orb2): (adult stage, RNA in situ) PMID:17965711
- Pxn: (adult stage, in situ reporter); (adult stage, in situ reporter) PMID:29565247
- ab: (adult stage, in situ reporter)
- Rab39: (adult stage, in situ reporter) PMID:22844416
- ChAT: (adult stage, in situ reporter) PMID:22323813
- Appl (beta amyloid protein precursor-like): (adult stage, in situ reporter) PMID:26706888
- nAChRalpha1: (adult stage, in situ reporter) PMID:29565247
- Nrx-1: (adult stage, immunohistochemistry) PMID:17498701
- Gad1: (adult stage, in situ reporter) PMID:22323813
- Rab35: (adult stage, in situ reporter) PMID:22844416; (adult stage, in situ reporter) PMID:22000105
- drl: (adult stage, in situ reporter) PMID:22284910
- PyK: (adult stage, immunohistochemistry) PMID:29477608
- fkh: (adult stage, in situ reporter)
- Ets96B: (adult stage, in situ reporter)
- hep (hemipterous): (adult stage, immunohistochemistry) PMID:20035736
- Rcd-1: (adult stage, in situ reporter) PMID:22543869
- stmA: (adult stage, in situ reporter) PMID:19089787
- upd1: (adult stage, RNA in situ) PMID:21518857
- wts: (adult stage, in situ reporter) PMID:29473541
- meng: (adult stage, in situ reporter) PMID:29473541
- Mkk4: (adult stage, immunohistochemistry) PMID:20035736
- Smr (Smrter): (adult stage, in situ reporter)
- Dop1R1 (Dopamine 1-like receptor 1): (adult stage, immunohistochemistry) PMID:20376353; (adult stage, in situ reporter) PMID:27760793; 3 more
- DAT: (adult stage, in situ reporter)
- gce: (adult stage, in situ reporter) PMID:28522854
- RabX4: (adult stage, in situ reporter) PMID:22844416; (adult stage, in situ reporter) PMID:22000105
- svr: (adult stage, in situ reporter) PMID:27430952
- Rab7: (adult stage, in situ reporter) PMID:22844416
- VGlut: (adult stage, in situ reporter) PMID:22323813
- siz: (adult stage, in situ reporter)
- stai: (adult stage, in situ reporter)
- Vsx1: (adult stage, in situ reporter) PMID:26638074
- sra: (adult stage, in situ reporter) PMID:26659252; (adult stage, immunohistochemistry) PMID:26659252
- rut: (adult stage, RNA in situ) PMID:1382471
- mir-let7 (let-7): (adult stage, in situ reporter) PMID:22814608
- DopEcR: (adult stage, in situ reporter) PMID:24130506; (adult stage, in situ reporter) PMID:27098705
- HDAC4: (adult stage, in situ reporter) PMID:24349558
- RhoGAP18B (Rho GTPase activating protein at 18B): (adult stage, in situ reporter) PMID:17018286
- Krn: (third instar larval stage, in situ reporter) PMID:23512935
- vvl: (adult stage, in situ reporter) PMID:22174086
- Octbeta1R: (adult stage, in situ reporter) PMID:25743690
- RhoGAP100F: (adult stage, RNA in situ) PMID:20176924
- mir-210: (adult stage, in situ reporter) PMID:30011269
- Rab4: (adult stage, in situ reporter) PMID:22844416
- nab: (adult stage, in situ reporter) PMID:22174086
- for: (adult stage, in situ reporter) PMID:23284741; (adult stage, immunohistochemistry) PMID:23284741
- Oct-TyrR (Octopamine-Tyramine receptor): (adult stage, in situ reporter) PMID:25743690
- Lac (Lachesin): (adult stage, in situ reporter)
- Tm1: (adult stage, in situ reporter)
- mir-1000: (adult stage, in situ reporter) PMID:25643297
- PMCA: (adult stage, in situ reporter)
- fru: (adult stage, immunohistochemistry) PMID:24440391; (pharate adult stage P8, immunohistochemistry) PMID:24440391; 2 more
- Ube3a: (adult stage, in situ reporter) PMID:18701717
- 14-3-3zeta: (adult stage, in situ reporter) PMID:31488613
- Nrg: (adult stage, immunohistochemistry) PMID:21389050; (pupal stage, immunohistochemistry) PMID:21389050
- Bsg: (adult stage, in situ reporter)
- Octbeta3R: (adult stage, in situ reporter) PMID:25743690
- TyrR: (adult stage, in situ reporter) PMID:25743690
- Stat92E: (adult stage, RNA in situ) PMID:21518857
- Gprk2 (G protein-coupled receptor kinase 2): (adult stage, in situ reporter); (adult stage, in situ reporter) PMID:29473541; 1 more
- Rab5: (adult stage, in situ reporter) PMID:22844416; (adult stage, in situ reporter) PMID:22000105
- Rab11: (adult stage, in situ reporter) PMID:22844416; (adult stage, in situ reporter) PMID:22000105
- Ptp10D: (adult stage, immunohistochemistry) PMID:17442824
- Pask: (adult stage, in situ reporter) PMID:29473541
- Rab27: (adult stage, in situ reporter) PMID:22000105; (adult stage, in situ reporter) PMID:22844416
- Nrx-IV: (adult stage, in situ reporter)

Further genes annotated to more specific terms (65):
Rgk1, lilli, Wnt5, amon, scb, Pka-C1, Ald1, Nf1, Inx7, NFAT, Drep2, Alk, Eaat2, Gga, PAPLA1, Nmdar1, rsh, NT1, dac, CG14207, Gs2, Nmdar2, Inx6, yin, Ent2,
Mip, scrib, CG1640, Ir68a, Ras64B, prt, nemy, Eaat1, Optix, Slob, cpx, IP3K2, CG4829, SLC22A, robo1, Atpalpha, DCP2, 14-3-3epsilon, ATPsynbeta, Unc-115a, DAAM, slo, Spn, TER94, mnb,
Tdc2, dpr10, neur, hec, Delta, gb, ptc, CG17646, Fer1HCH, Flo1, ple, EcR, Dop1R2, inaE, nAChRalpha7

Identifier: FBbt:00003684
Synonyms: MB
Parent terms: is a mushroom body; part of adult cerebrum; part of adult protocerebrum
Child terms with annotated genes: calyx of adult mushroom body (61); pedunculus of adult mushroom body (25); lobe system of adult mushroom body (64); spur of adult mushroom body (4)
